APLN (Homo sapiens): relations recorded in curated interaction databases

APLN interacts with ACE2 (IntAct) [PMID 33774672]; APLNR (HPRD) [PMID 12603839]; GET3 (BioGRID) [PMID 22505607]; MDFI (IntAct/BioGRID) [PMID 19060904, 25416956]; PLSCR4 (BioGRID) [PMID 21516116]; PSMA3 (BioGRID) [PMID 25416956]; RBPMS (BioGRID) [PMID 25416956]; TRIM55 (BioGRID) [PMID 31391242]; TRIM63 (BioGRID) [PMID 31391242].